# NADPH-iron-sulfur [2Fe-2S] protein oxidoreductase activity

Organism: Homo sapiens
Source: Gene Ontology annotations
Aspect: molecular function
Evidence codes: IDA direct assay; IEA electronic annotation

Catalysis of the reaction: 2 oxidized [2Fe-2S]-[protein] + NADPH = 2 reduced [2Fe-2S]-[protein] + NADP+ + H+.

Genes annotated directly (1):
- NDOR1 (NADPH dependent diflavin oxidoreductase 1): enables, IDA PMID:23596212; IDA PMID:28648056; IEA

Identifier: GO:0160246
Parent terms: is a oxidoreductase activity, acting on iron-sulfur proteins as donors, NAD or NADP as acceptor
